# non-syndromic X-linked intellectual disability 1

Organism: Rattus norvegicus
Source: Rat Genome Database disease ontology annotations
Evidence codes: ISO sequence orthology

A non-syndromic X-linked intellectual disability characterized by moderate to severe intellectual disability in males and varying levels of intellectual disability in females that has material basis in hemizygous or heterozygous mutation in the IQSEC2 gene on chromosome Xp11.22.

Genes annotated directly (2):
- Smc1a (structural maintenance of chromosomes 1A): ISO from ClinVar PMID:26059843
- Iqsec2 (IQ motif and Sec7 domain ArfGEF 2): ISO from OMIM; ISO from ClinVar PMID:16199547; ISO from CTD PMID:26793055

Identifier: DOID:0112038
Synonyms: INTELLECTUAL DISABILITY, X-LINKED 1; MRX; MRX1; MRX18; MRX78; XLID1
Parent terms: is a non-syndromic X-linked intellectual disability; is a X-linked dominant disease
